ZBTB45 (zinc finger and BTB domain containing 45)
Homo sapiens, ChEA3 tissue library, other lower GI

Content: genes co-expressed with the factor in samples of this tissue

Co-expressed genes (300):
NOL12, GABARAP, EIF6, SRA1, OGFOD2, RITA1, TEN1, CHMP6, CHMP4A, NDUFS7, RNF26, AK1, VPS51, MRPL36, ACYP2, ASMTL, SPNS1, IMP3, CCDC86, SMIM26, EEF1D, ARL6IP4, RP11-195F19.5, AAMDC, MED27,
DNAJB12, ZDHHC4, TRIOBP, NUBP2, PRPF31, SNF8, TUBA1C, DEF8, RP11-108M9.5, PRMT2IP, LSM1, NME2, PLA2G15, NSFL1C, FADD, RPS10, NKX6-2, MTX1, PSMF1, THAP3, CFAP20, AGAP2, MISFA, EMG1, MYG1,
AARSD1, MIPEPP3, NBDY, UBE2L3, PSMB3, GPAA1, JMJD8, ORAI3, POLD4, ATG101, CENPBD2P, WHR1, HAUS5, NUTF2, MNT, KCTD11, ARMC5, MPDU1, ADRM1, CWC15, OAZ2, ARMH4, RAB3A, EEF2KMT, RPS21,
SLC50A1, PPIE, RPS15, PIGBOS1, FAM86B1, NAA60, NDUFV2, RPL18, RPH3AL, PELI3, MRPL46, ALDH3B1, ABHD14B, TMEM256, CBY1, HEXA, EMC9, THTPA, NOB1, MRPS24, MRPL37, ZNF593, CHCHD5, CARHSP1, BAD,
COX8A, WDR24, RRP7A, MED11, STUB1, TMEM256-PLSCR3, BET1L, MED8, VMA12, ADIRF, RTL8A, OTUB1, DHRS4, GPS2, TIMM13, RNASEK, DDX19B, CCDC124, RRP7BP, RPS6KB2, GPR137, PSMD8, NUDT22, CACFD1, ZNF574,
FAM86EP, CLPP, PPDPF, AKT1S1, NDUFA11, BCKDK, HSPB1, POLR1H, PA2G4, NOSIP, SERGEF, BCL7C, ACBD6, COPS9, DNPH1, DCTN3, PIN1, LAMTOR1, SORBS3, DLGAP4, JOSD2, TRMT1, PSMD9, RABAC1, PRAF2,
KCP, WDR83OS, ARL2, TMEM18, EIF3G, AP1S1, TMEM258, C15orf61, IDH3G, CTDNEP1, RIPOR1, ZNRF1, TSSC4, NDUFAF3, RP11-196G11.1, NINJ2, SCAND1, DPM2, AC027612.6, TMED1, MLST8, CCNQ, CENPBD1P, SCO2, NUDT16L1,
AC012314.1, AC012314.2, AC012314.3, AC012314.4, AC012314.5, AC012314.6, TXN2, C12orf57, FIS1, CUTA, S100A13, ZC3HC1, COMMD1, DGUOK, MDP1, MRPL4, UBXN1, LGALS9, ASB6, MRPL38, S100A16, BRD3OS, DNAJC30, ATP6V1F, METTL1,
RBM42, FDPS, NELFE, CD27, NDUFB7, MRPL44, NTMT1, CHTOP, RAB1B, ACOT2, NHP2, HCFC1R1, RHBDD2, TZMP1, NKIRAS2, SIL1, RPS5, FDX2, MRPL23, RHOG, ELOF1, POLR2L, AP2S1, SNRPC, LDOC1,
FAU, MRPS11, ABCB8, CFAP410, MMP24OS, RNF167, COX5B, NDUFS3, RRAS, EXOSC4, FAM117A, ZNF747, MRPS6, BCKDHA, ALG3, TUBA3D, SLC25A6, ZMAT5, UBA52, PLOD3, FLYWCH2, MRPL53, TRAPPC1, RRP1, SNUPN,
NDUFB2, NDUFS6, COX4I1, STOML2, BLVRB, COX7A2L, PEX14, SSU72, HOXA6, UQCR11, ESS2, DEXI, KDELR1, RPL36, MICOS13, RCC1L, MRPL55, YIF1A, MRPS18B, GPS1, NDUFB8, SSNA1, C10orf143, RPP21, RAB24,
ANAPC11, TOMM40, XYLT2, CAVIN3, WDR18, MRPL34, DNAJC4, TCEA2, PRDX2, MC1R, RP11-211G3.2, SSR4, CREB3, HIGD2A, DRAP1, PHKG2, UQCC3, NTHL1, CIAO2B, NDUFA12, EOLA2, PSMB7, FAM32A, IFI35, RPL23A
